# PAN complex

Organism: Dictyostelium discoideum
Source: Gene Ontology annotations
Aspect: cellular component
Evidence codes: IBA biological aspect of ancestor; IEA electronic annotation; ISS sequence or structural similarity

A complex that possesses poly(A)-specific ribonuclease activity; catalyzes the message-specific shortening of mRNA poly(A) tails. Contains at least two subunits, known as Pan2p and Pan3p in Saccharomyces.

Genes annotated directly (2):
- pan2 (WD40-like domain-containing protein): part of, IEA; ISS; IBA
- pan3: part of, IEA; ISS; IBA

Identifier: GO:0031251
Synonyms: poly(A) nuclease complex
Parent terms: is a exoribonuclease complex; part of cytoplasm
